# 2,3-DIHYDROXY-6,7-DICHLOROQUINOXALINE

Organism: Homo sapiens
Source: DGIdb

Targets (5):
- CYP1A2 (cytochrome P450 family 1 subfamily A member 2): DTC
- GBA1 (glucosylceramidase beta 1): DTC
- HSD17B10 (hydroxysteroid 17-beta dehydrogenase 10): DTC
- SMN1 (survival of motor neuron 1, telomeric): DTC
- SMN2 (survival of motor neuron 2, centromeric): DTC
